induced cell death variant
Caenorhabditis elegans, WormBase phenotype annotations

Animals exhibit variations in the extent of activation of programmed cell death, compared to control.

Identifier: WBPhenotype:0001268
Parent terms: is a cell death variant
Child terms with annotated genes: pathogen induced cell death variant (6); radiation induced reproductive cell death variant (10)

Genes whose perturbation gives this phenotype (5):
- egl-1 (Programmed cell death activator egl-1): (allele) WBPaper00032243
- ced-3 (Cell death protein 3 subunit p17): (allele) WBPaper00032243
- ced-9 (Apoptosis regulator ced-9): (allele) WBPaper00032243
- ced-4 (Cell death protein 4): (allele) WBPaper00032243
- hpr-17 (uncharacterized protein): (allele) WB:WBVar00250565

Further genes annotated to more specific terms (12):
msh-2, cep-1, hus-1, cdc-25.1, cdc-25.3, pmk-1, mre-11, wee-1.1, mrt-2, atm-1, clk-2, tol-1
